Organism: Xenopus laevis
Source: Alliance of Genome Resources disease annotations
Evidence codes: IEA electronic annotation

Associated genes (2):
- trmt10c.S (tRNA methyltransferase 10C, mitochondrial RNase P subunit S homeolog): implicated via orthology, IEA based on TRMT10C (Hsa)
- trmt10c.L (tRNA methyltransferase 10C, mitochondrial RNase P subunit L homeolog): implicated via orthology, IEA based on TRMT10C (Hsa)

Disease: combined oxidative phosphorylation deficiency 30
A combined oxidative phosphorylation deficiency that has material basis in homozygous or compound heterozygous mutation in the TRMT10C gene on chromosome 3q12.3.
Identifier: DOID:0111471
Synonyms: COMBINED OXIDATIVE PHOSPHORYLATION DEFECT TYPE 30; COXPD30; TRMT10C-RELATED CONDITION
Parent terms: is a autosomal recessive disease; is a combined oxidative phosphorylation deficiency
